ATP8B2 (Homo sapiens): relations recorded in curated interaction databases

ATP8B2 interacts with ACTC1 (BioGRID) [PMID 30890647]; ARF6 (BioGRID) [PMID 34079125]; ATP8B4 (BioGRID) [PMID 33961781]; AVPR2 (BioGRID) [PMID 33961781]; B4GAT1 (IntAct/BioGRID) [PMID 28514442, 33961781]; CCR6 (BioGRID) [PMID 33961781]; CD3D (BioGRID) [PMID 33961781]; CD79B (IntAct/BioGRID) [PMID 28514442, 33961781]; CHCHD10 (IntAct/BioGRID) [PMID 28514442, 33961781]; CLEC2D (IntAct/BioGRID) [PMID 28514442, 33961781]; CLEC4C (BioGRID) [PMID 33961781]; CRELD1 (BioGRID) [PMID 33961781]; CX3CL1 (BioGRID) [PMID 33961781]; CXCR4 (BioGRID) [PMID 33961781]; DGCR2 (BioGRID) [PMID 33961781]; FAXC (BioGRID) [PMID 33961781]; HCST (BioGRID) [PMID 33961781]; HTR3A (IntAct/BioGRID) [PMID 28514442, 33961781]; KCNMB3 (BioGRID) [PMID 33961781]; KITLG (IntAct/BioGRID) [PMID 26186194, 28514442, 33961781]; KLRD1 (BioGRID) [PMID 33961781]; LPAR6 (BioGRID) [PMID 26186194, 33961781]; MAMDC4 (BioGRID) [PMID 33961781]; MCOLN3 (IntAct/BioGRID) [PMID 26186194, 28514442, 33961781]; NKAIN1 (BioGRID) [PMID 33961781].
ATP8B2 interacts with NPM1 (BioGRID) [PMID 30532072]; PML (BioGRID) [PMID 30532072]; RAMP2 (BioGRID) [PMID 33961781]; RARA (BioGRID) [PMID 30532072]; RXFP1 (BioGRID) [PMID 33961781]; SLC22A2 (BioGRID) [PMID 33961781]; SLC22A4 (BioGRID) [PMID 33961781]; SLC39A4 (IntAct/BioGRID) [PMID 28514442]; SLC6A15 (IntAct/BioGRID) [PMID 28514442]; SPINT2 (IntAct/BioGRID) [PMID 26186194, 28514442, 33961781]; TACR3 (BioGRID) [PMID 33961781]; TIGIT (BioGRID) [PMID 33961781]; TMED2 (IntAct/BioGRID) [PMID 28514442, 33961781]; TMEM169 (BioGRID) [PMID 33961781]; TMEM30A (IntAct) [PMID 20947505]; TMEM30B (IntAct) [PMID 20947505]; TTYH1 (BioGRID) [PMID 33961781]; VIRMA (BioGRID) [PMID 29507755]; YIPF3 (IntAct/BioGRID) [PMID 28514442, 33961781].
ATP8B2 is in a complex with TMEM30A (IntAct) [PMID 14681455, 20961850, 25315773, 26567335, 27458383, 30509129]; TMEM30B (IntAct) [PMID 14681455, 20961850, 25315773, 26567335, 27458383, 30509129].